microRNA set: GO0047760 butyrate coa ligase activity
Species: Homo sapiens
Database: miEAA, miRWalk GO mature

microRNAs (5):
hsa-miR-122-5p, hsa-miR-18a-3p, hsa-miR-191-5p, hsa-miR-335-5p, hsa-miR-877-3p
